GO term: renal water transport
Species: Gallus gallus
Database: Gene Ontology annotations
Description: The directed movement of water (H2O) by the renal system.
Identifier: GO:0003097
Parent terms: is a renal system process; is a water transport; part of renal water homeostasis
Child terms with annotated genes: renal water absorption (1)
Aspect: biological process
Evidence codes: IBA biological aspect of ancestor; IEA electronic annotation

Genes annotated directly (1):
- AQP1 (aquaporin 1): involved in, IBA; IEA

Further genes annotated to more specific terms (1):
- HAS2 (hyaluronan synthase 2)
